Organism: Homo sapiens
Source: MSigDB 2026.2.Hs, GO biological process

Members (121):
- RARRES2 (retinoic acid receptor responder 2)
- RDH13 (retinol dehydrogenase 13)
- PRMT3 (protein arginine methyltransferase 3)
- DHRS4L1 (dehydrogenase/reductase 4 like 1 (pseudogene))
- RDH10 (retinol dehydrogenase 10)
- SRD5A1 (steroid 5 alpha-reductase 1)
- MOGAT3 (monoacylglycerol O-acyltransferase 3)
- LPL (lipoprotein lipase)
- HMGCS2 (3-hydroxy-3-methylglutaryl-CoA synthase 2)
- ADH1A (alcohol dehydrogenase 1A (class I), alpha polypeptide)
- UGT1A7 (UDP glucuronosyltransferase family 1 member A7)
- DHRS4 (dehydrogenase/reductase 4)
- DHRS9 (dehydrogenase/reductase 9)
- GGPS1 (geranylgeranyl diphosphate synthase 1)
- HMGCS1 (3-hydroxy-3-methylglutaryl-CoA synthase 1)
- COQ2 (coenzyme Q2, polyprenyltransferase)
- SDR16C5 (short chain dehydrogenase/reductase family 16C member 5)
- LIPE (lipase E, hormone sensitive type)
- CYP2C8 (cytochrome P450 family 2 subfamily C member 8)
- DGAT2 (diacylglycerol O-acyltransferase 2)
- RBP2 (retinol binding protein 2)
- CYP27C1 (cytochrome P450 family 27 subfamily C member 1)
- CYP3A7 (cytochrome P450 family 3 subfamily A member 7)
- RDH5 (retinol dehydrogenase 5)
- FDFT1 (farnesyl-diphosphate farnesyltransferase 1)
- DPM2 (dolichyl-phosphate mannosyltransferase subunit 2, regulatory)
- ABCA4 (ATP binding cassette subfamily A member 4)
- CRPPA (CDP-L-ribitol pyrophosphorylase A)
- LRAT (lecithin retinol acyltransferase)
- IDI2 (isopentenyl-diphosphate delta isomerase 2)
- MVD (mevalonate diphosphate decarboxylase)
- PDSS2 (decaprenyl diphosphate synthase subunit 2)
- UGT1A9 (UDP glucuronosyltransferase family 1 member A9)
- ALDH3A2 (aldehyde dehydrogenase 3 family member A2)
- ADH6 (alcohol dehydrogenase 6 (class V))
- ALDH8A1 (aldehyde dehydrogenase 8 family member A1)
- CYP26C1 (cytochrome P450 family 26 subfamily C member 1)
- UGT1A3 (UDP glucuronosyltransferase family 1 member A3)
- CYP2C19 (cytochrome P450 family 2 subfamily C member 19)
- BCO2 (beta-carotene oxygenase 2)
- CYP2S1 (cytochrome P450 family 2 subfamily S member 1)
- CYP4V2 (cytochrome P450 family 4 subfamily V member 2)
- DHRS4L2 (dehydrogenase/reductase 4 like 2)
- ALDH1A1 (aldehyde dehydrogenase 1 family member A1)
- LRP1 (LDL receptor related protein 1)
- LRP2 (LDL receptor related protein 2)
- CEL (carboxyl ester lipase)
- LDLR (low density lipoprotein receptor)
- CYP3A4 (cytochrome P450 family 3 subfamily A member 4)
- RDH8 (retinol dehydrogenase 8)
- CYP1A2 (cytochrome P450 family 1 subfamily A member 2)
- SCPEP1 (serine carboxypeptidase 1)
- CYP2C9 (cytochrome P450 family 2 subfamily C member 9)
- RETSAT (retinol saturase)
- ADH1B (alcohol dehydrogenase 1B (class I), beta polypeptide)
- PNPLA2 (patatin like domain 2, triacylglycerol lipase)
- ADH7 (alcohol dehydrogenase 7 (class IV), mu or sigma polypeptide)
- RBP4 (retinol binding protein 4)
- CES2 (carboxylesterase 2)
- ALDH1A2 (aldehyde dehydrogenase 1 family member A2)
- APOE (apolipoprotein E)
- CES1 (carboxylesterase 1)
- DHRS7 (dehydrogenase/reductase 7)
- PNLIP (pancreatic lipase)
- CYP2W1 (cytochrome P450 family 2 subfamily W member 1)
- RBP3 (retinol binding protein 3)
- AOX1 (aldehyde oxidase 1)
- PMVK (phosphomevalonate kinase)
- ALDH1A3 (aldehyde dehydrogenase 1 family member A3)
- AKR1B10 (aldo-keto reductase family 1 member B10)
- CYP1B1 (cytochrome P450 family 1 subfamily B member 1)
- HSD17B6 (hydroxysteroid 17-beta dehydrogenase 6)
- ADH4 (alcohol dehydrogenase 4 (class II), pi polypeptide)
- AKR1C4 (aldo-keto reductase family 1 member C4)
- DGAT1 (diacylglycerol O-acyltransferase 1)
- ADH1C (alcohol dehydrogenase 1C (class I), gamma polypeptide)
- AKR1C1 (aldo-keto reductase family 1 member C1)
- RLBP1 (retinaldehyde binding protein 1)
- DPM3 (dolichyl-phosphate mannosyltransferase subunit 3, regulatory)
- FDPS (farnesyl diphosphate synthase)
- TTR (transthyretin)
- RDH11 (retinol dehydrogenase 11)
- PLB1 (phospholipase B1)
- RBP1 (retinol binding protein 1)
- BCO1 (beta-carotene oxygenase 1)
- NPC2 (NPC intracellular cholesterol transporter 2)
- AWAT2 (acyl-CoA wax alcohol acyltransferase 2)
- CYP26B1 (cytochrome P450 family 26 subfamily B member 1)
- AKR1C3 (aldo-keto reductase family 1 member C3)
- PHYH (phytanoyl-CoA 2-hydroxylase)
- RDH12 (retinol dehydrogenase 12)
- AKR1B1 (aldo-keto reductase family 1 member B)
- CYP2E1 (cytochrome P450 family 2 subfamily E member 1)
- PDSS1 (decaprenyl diphosphate synthase subunit 1)
- LRP8 (LDL receptor related protein 8)
- IDI1 (isopentenyl-diphosphate delta isomerase 1)
- CYP2C18 (cytochrome P450 family 2 subfamily C member 18)
- UGT1A8 (UDP glucuronosyltransferase family 1 member A8)
- CYP2D6 (cytochrome P450 family 2 subfamily D member 6 (gene/pseudogene))
- NME1 (NME/NM23 nucleoside diphosphate kinase 1)
- CLPS (colipase)
- DHDDS (dehydrodolichyl diphosphate synthase subunit)
- UGT1A1 (UDP glucuronosyltransferase family 1 member A1)
- RPE65 (retinoid isomerohydrolase RPE65)
- CYP26A1 (cytochrome P450 family 26 subfamily A member 1)
- MVK (mevalonate kinase)
- AKR1B15 (aldo-keto reductase family 1 member B15)
- RDH14 (retinol dehydrogenase 14)
- SDR9C7 (short chain dehydrogenase/reductase family 9C member 7)
- HMGCR (3-hydroxy-3-methylglutaryl-CoA reductase)
- PNPLA4 (patatin like domain 4, phospholipase and triacylglycerol lipase)
- APOM (apolipoprotein M)
- RDH16 (retinol dehydrogenase 16)
- CYP3A5 (cytochrome P450 family 3 subfamily A member 5)
- CYP1A1 (cytochrome P450 family 1 subfamily A member 1)
- RGR (retinal G protein coupled receptor)
- DHRS3 (dehydrogenase/reductase 3)
- LSS (lanosterol synthase)
- DPM1 (dolichyl-phosphate mannosyltransferase subunit 1, catalytic)
- PLPP6 (phospholipid phosphatase 6)
- PECR (peroxisomal trans-2-enoyl-CoA reductase)

Gene set: GOBP_ISOPRENOID_METABOLIC_PROCESS
isoprenoid metabolic process
Exact source: GO:0006720
